# Short Stature, Onychodysplasia, Facial Dysmorphism, and Hypotrichosis

Organism: Rattus norvegicus
Source: Rat Genome Database disease ontology annotations
Evidence codes: ISO sequence orthology

Genes annotated directly (1):
- Poc1a (POC1 centriolar protein A): ISO from OMIM; ISO from ClinVar PMID:25741868

Identifier: DOID:9003030
Synonyms: POC1A-RELATED CONDITION; SHORT STATURE-ONYCHODYSPLASIA-FACIAL DYSMORPHISM-HYPOTRICHOSIS SYNDROME; SOFT; SOFT Syndrome
Parent terms: is a hypotrichosis; is a Malformed Nails; is a Facies; is a Growth Disorders
